Organism: Homo sapiens
Source: miEAA, NPInter mature

microRNAs (16):
hsa-miR-1224-3p, hsa-miR-1251-5p, hsa-miR-149-3p, hsa-miR-154-3p, hsa-miR-219a-5p, hsa-miR-324-3p, hsa-miR-338-3p, hsa-miR-33a-3p, hsa-miR-33b-3p, hsa-miR-362-5p, hsa-miR-370-3p, hsa-miR-374a-3p, hsa-miR-374b-3p, hsa-miR-493-3p, hsa-miR-500b-5p, hsa-miR-760

microRNA set: HECTD4
